cellular response to nitrogen compound
Homo sapiens, Harmonizome dataset GO Biological Process Annotations 2025

Any process that results in a change in state or activity of a cell (in terms of movement, secretion, enzyme production, gene expression, etc.) as a result of a nitrogen compound stimulus. (Gene Ontology, GO_1901699)

Link: http://amigo.geneontology.org/amigo/term/GO:1901699
Set type: biological process
Association: gene-biological process associations from curated gene annotations
Measurement: association by literature curation

Genes (170):
KCNE1, DHX34, SESN2, GPRIN1, AKAP7, ZFP36L1, SSH1, NOD2, LARP1, ATP2B4, SYK, ABCC1, AQP9, GABRB1, IGFBP5, NSMCE3, GPER1, SRC, P2RY4, DIAPH1, SLC5A5, INPP5K, DAXX, KCNQ1, CASTOR2,
HSF1, SLIT2, IGF1, PRKD2, P2RX4, BRCA1, SHMT1, ARHGEF2, DDI2, ATRX, SLC26A3, RRAGD, PDE2A, FZR1, TLR6, HCN4, CRTC1, CRHBP, ROCK2, APP, UBR2, PTPN22, DDX11, GABRG2, EP300,
IGF1R, HSP90B1, P2RY6, SAMTOR, PRNP, ICAM1, CACNB1, ATP1A3, HCN2, GABRB3, DMTN, CFTR, VIM, DDI1, RPL23, GABRB2, P2RX3, TYROBP, ADRB2, EPG5, MDM2, CTNNB1, SESN3, AANAT, CYP11B2,
TAF1, P2RY12, PRMT1, CYP11A1, SPIDR, CDK5, AGER, CASP4, AQP8, MINDY4, TSHR, FCGR2B, TIMELESS, HCN3, GSK3B, C1D, P2RY2, AKAP9, GJA1, PPAN-P2RY11, CYP11B1, PDE3A, EPHA4, DEFB124, RAP1A,
GRM5, NOD1, RAPGEF2, CRTC3, POTEF, BLM, LARS1, TRPV1, P2RX7, WT1, CIB2, GOLPH3, TLR4, RTF2, HTR1B, XBP1, TRIM41, TP53, SLC26A6, FOLR2, AKT1, CTNNA1, RIOK3, CACNA2D1, PDXP,
RIPK2, AFG3L2, EGR1, ITGA4, AKAP6, P2RY1, CACNA1A, RAPGEF3, CRTC2, RAP1B, MAT2A, CAV1, RYR3, LGMN, JUP, SOX9, PDE4D, MTOR, NGFR, RAPGEF1, SESN1, FYN, FPR2, PSEN1, AHR,
GRIN2A, IRF5, RELA, MEF2C, SNX6, KLHL22, PDE12, CHMP5, PM20D1, LDOC1, UBR1, STAMBPL1, RPTOR, NTRK1, CD36, EZR, CASTOR1, HCN1, VCAM1, TREM2
